Disease: cleft palate, cardiac defects, and intellectual disability
Species: Drosophila melanogaster
Database: Alliance of Genome Resources disease annotations
Description: A syndrome characterized by a combination of congenital heart defects, variable cleft lip/palate, short stature, microcephaly, and digital anomalies that has material basis in heterozygous mutation in the MEIS2 gene on chromosome 15q14.
Identifier: DOID:0111697
Synonyms: Cardiac Malformation, Cleft Lip-Palate, Microcephaly and Digital Anomalies; cleft palate, cardiac defects, and impaired intellectual development; cleft palate, cardiac defects, and mental retardation; CPCMR
Parent terms: is a autosomal dominant disease; is a microcephaly; is a congenital heart disease; is a cleft palate; is a cleft lip
Evidence codes: IEA electronic annotation

Associated genes (1):
- hth (homothorax): implicated via orthology, IEA based on MEIS2 (Hsa)
